# ZSCAN5A (zinc finger and SCAN domain containing 5A)

Organism: Homo sapiens
Source: ChEA3 tissue library, breast
Content: genes co-expressed with the factor in samples of this tissue

Co-expressed genes (300):
EFCAB12, ZNF780A, TSPAN10, RGSL1, MPP4, ALG11, TEX35, EPPIN, CT476828.20, GALR1, ZNF225, CAPS2, RP11-455G16.1, ZNF611, RP11-484L7.2, AC008072.1, ERVW-1, RP11-308D16.2, PPP5D1P, ZNF70, ZNF670-ZNF695, CDC27P3, GOLGA6L1, WTIP, CYB5R5,
AL023806.1, PCDHA4, RP11-74M13.4, C4orf36, GADL1, TCF21, ELOA3P, CFAP92, VENTX, KLRD1, TRPV3, C13orf42, FBXO48, RP11-10O17.1, NUGGC, RP5-1000K24.2, STK33, TPH2, FAM153B, RP11-169L17.3, DPY19L2P2, CCT6B, SPP2, HTN3, ZC3H11D,
SLC4A5, ROCK1P1, IGFL4, LINC02898, ZKSCAN3, CDKL5, NDP, TPRXL, TTC34, MCF2L2, GSG1, POU6F2, NOX5, ACKR2, TOGARAM2, CTB-159G17.4, HHLA1, CDH8, PATE4, CCDC125, SERTAD4BP, AC002429.5, MAB21L3, KIR3DX1, CYP11A1,
CYB5R4, RP11-47I22.4, SHISA9, CDC27P1, ACBD7, L2HGDH, CDH7, C1QTNF9, GNRHR2, EPS15P1, RP1-274L7.4, CCDC30, FAM135B, DNAAF4, OR7A5, CTD-2311M21.2, ATP10B, RP11-749H20.3, C4BPB, DNM1P47, KIAA2012, MTRFR, EYS, EFCAB3, MIR9-1HG,
INO80C, REXO1L1P, CFAP221, TMC2, CT476828.21, CT476828.5, IZUMO1, FGF13, PARP15, CEACAM22P, SLFN12L, RP11-989E6.11, C12orf60, ZNF471, FAM169BP, HERC2P4, ALOX12P2, SCRN3, WDPCP, RP11-104H15.12, SIGLEC8, OLA1P3, ABCC9, TMEM212, CCDC122,
CTCFL, ADGRF5P1, FSIP2, CACNB4, ASB3, NPAP1, HERC2P8, FYB2, PACRGL, CCR4, TCAF2, HERC2P5, KCNV1, FOXL2NB, CFAP69, MED9, CDKL3, EPB41L4A, NMNAT1, HTN1, GRAMD4P3, HTRA4, MOBP, PGM5P2, TMEM182,
ORC4, SAG, FAM241A, DNAL1, MYLK3, SULT1B1, C2orf81, DRD5P2, PATE2, AKR1B15, AC017081.1, AC017081.3, AP3B2, GYG2P1, UNC80, KLHL6, RDH16, KLHL33, GLIPR1L2, ITGB3BP, LRRTM4, CRYBB2P1, RP11-536C10.3, IYD, MAS1,
SLC6A20, NOS1, REDIC1, ZNF506, CLLU1, RP11-307A17.2, ADGRE4P, CMSS1, ZNF493, SLC38A6, ZSWIM1, DYNAP, RILPL2, MORN3, KSR2, ZNF445, UGT8, FAM228B, ACOT11, RP11-153M7.3, UGT2A1, KCNT1, AC009299.4, KPNA5, CA5A,
SLC7A14, ABHD12B, SLC14A2, AL023875.1, MYOM3, HHLA2, FAM106A, AC005086.3, ASTN2, ZNF519, OR11A1, XKR9, TRIM72, ANKRD36BP2, BCO2, CYP3A5, HYAL4, SULT1C5P, IQCF3, PCDHB1, AC007326.1, ANKLE1, ATXN3, ATP9B, AGBL1,
OR7E94P, AL136097.1, NEDD4, DNAH9, AC109486.1, CCDC90B, AF111168.1, RTKN2, CHST6, RP11-460E7.8, RP11-111M22.2, COL28A1, ZNF850, ACSM2A, KCTD19, GOLGA8R, BLOC1S6, AP002962.1, EFCAB11, FPGT-TNNI3K, SCN3B, CECR2, SLC26A8, RASEF, AC068279.3,
GALNTL6, RPS6KL1, ZNF774, ZNF835, AC125634.1, HYKK, MRPL42, RP11-526A4.1, LDHAL6CP, ZNF554, AC073333.1, PDE10A, CYSLTR1, MZB1, CECR7, ZNF765, ANXA13, AC156455.2, CCNYL2, NPAP1P3, NPHP1, RPS6KA5, GPALPP1, ZNF429, LINC00680,
CSMD1, ZNF674, DNAI4, COL20A1, LCLAT1, FAM227B, LPAL2, ZNF333, RBFOX1, TMEM236, GTF2IP7, MRPS5, ONECUT3, AC009060.1, SLC27A5, CHRNA7, IDO2, GOLGA8J, CTD-3088G3.8, ARHGAP22, DNAH11, DDX25, LRRC37A9P, AC104304.4, PPIP5K2
